# Jun (Jun proto-oncogene, AP-1 transcription factor subunit) (part 2 of 3)

Organism: Rattus norvegicus
Source: UniBind robust binding sites
Method: ChIP-seq peaks with a well-placed motif match, within 1000 bases of a transcription start site

Genes with a site, most supported first, continued:
Sema4g Lzts2 Sfxn3 Kazald1 Poll Dpcd Fbxw4 ENSRNOG00000060966 Hps6 Ldb1 Gbf1 Fbxl15 Sufu Pcgf6 Slk ENSRNOG00000012801 Gsto1 Xpnpep1 Dusp5 ENSRNOG00000016926 Ablim1 Pdzd8 Fam204a Prdx3 Ces2i
Snx29 Snn Hapstr1 Alg1 Ubn1 Glyr1 Rogdi ENSRNOG00000042344 Anks3 Dnaaf8 Hmox2 Dnaja3 Slx4 Naa60 Elob Prss22 Pdpk1 Ccnf Rnps1 Dnase1l2 Pgp Tsc2 Nthl1 Nherf2 Meiob
Nubp2 Mrps34 Unkl ENSRNOG00000045537 Wdr24 Jmjd8 Wdr90 Rab40c Capn15 Snrnp25 Bod1 Npm1 Hmmr Nudcd2 Ccnjl Thg1l Timd2 ENSRNOG00000031208 Tbc1d9b Mgat4b Rufy1 ENSRNOG00000059416 Zfp354c Vdac1 Fstl4
Aff4 Shroom1 Irf1 ENSRNOG00000000622 Anxa6 Slc36a1 Mfap3 Faxdc2 Zfp672 Zfpl LOC134480797 Trim17 ENSRNOG00000031790 ENSRNOG00000053582 Arf1 Wnt9a Cops3 Tom1l2 Drg2 ENSRNOG00000050584 Aldh3a2 Pigl Ncor1 Tvp23b Cox10
Tmem220 Stx8 Cfap52 Ndel1 Aurkb Cd68 Eif4a1 Nlgn2 Tmem256 Eif5a ENSRNOG00000058245 Ybx2 Dvl2 Bacc1 ENSRNOG00000026488 Kif1c Nup88 Rpain C1qbp Spns2 Zzef1 Cyb5d2 ENSRNOG00000062293 Aspa Mettl16
Sgsm2 Mir212 Mir132 Rtn4rl1 Abhd15 Rilp Myo1c Liat1 ENSRNOG00000007771 Gemin4 Mrm3 Timm22 Lgals9 Phf12 Myo18a ENSRNOG00000012579 Spag5 Slc13a2 Poldip2 Vma12 Nos2 ENSRNOG00000055755 Utp6 Rhot1 Psmd11
LOC120095458 Tmem98 Lig3 ENSRNOG00000051364 Ccl6 Ccl4 Heatr6 Synrg Med13 Vmp1 Ptrh2 Dhx40 ENSRNOG00000055718 ENSRNOG00000053959 ENSRNOG00000058438 Rnf43 Coil Pctp Tom1l1 ENSRNOG00000052162 Luc7l3 Phb1 Phospho1 Nfe2l1 Pnpo
Sp2 Sp6 Psmb3 Rpl23 LOC134478777 Stard3 Ormdl3 Med24 Thra Nr1d1 Cdc6 Igfbp4 Jup Nt5c3b Odad4 Naglu Coasy Psmc3ip Plekhh3 Becn1 ENSRNOG00000051344 G6pc1 Rnd2 ENSRNOG00000061083 Arl4d
Dhx8 Nags Tmem101 Lsm12 ENSRNOG00000053890 Eftud2 Dnaaf19 Dcakd Acbd4 Mettl2a Smarcd2 Ern1 ENSRNOG00000051542 Snora50c Snord104 ENSRNOG00000058343 ENSRNOG00000052902 Bptf Cep112 Amz2 Prkar1a Cdc42ep4 Fdxr ENSRNOG00000003837 Grb2
Galk1 Unk Acox1 ENSRNOG00000055043 Sphk1 Ube2o ENSRNOG00000043417 Mfsd11 Srsf2 Birc5 Gaa Eif4a3 Slc38a10 Oxld1 Ccdc137 Aspscr1 Gps1 Rfng Fasn LOC120095457 Hspa13 Usp25 Atp5pf Ltn1 Eva1c
LOC120095736 Cfap298 Il10rb Ifngr2 Son Gart Atp5po Dop1b Chaf1b Vps26c Tmprss2 C2cd2 Cldnd1 Cpox Zbtb11 Cblb ENSRNOG00000060133 Slc35a5 Atg3 Spice1 Atp6v1a Naa50 Timmdc1 ENSRNOG00000038951 Lrrc58
Fam162a Mix23 Dtx3l Hspbap1 Itgb5 Osbpl11 ENSRNOG00000051745 Tfrc Pcyt1a Dynlt2b Cep19 Pigx LOC134478779 Snora63e Ahsg Psmd2 Alg3 Eef1akmt4 Hira Mrpl40 Comt Txnrd2 Ranbp1 Trmt2a Slc25a1
Crkl Ydjc Ppil2 Mapk1 Dnm1l Pkp2 Brca2 Stard13 Rfc3 Trappc5 Map2k7 Evi5l Hsph1 Ubl3 Cdk8 ENSRNOG00000062031 Zfp655 Zfp394 Bud31 Pdap1 Baiap2l1 Bri3 Tecpr1 Bhlha15 Eif2ak1
Rac1 Daglb Kdelr2 Zdhhc4 ENSRNOG00000056197 Rbak ENSRNOG00000001107 Gna12 Brat1 Snx8 Tmem184a Chlsn Pdgfa Znf846 Zfp157 Il3ra Azgp1 Zkscan1 Lamtor4 Pop7 Slc12a9 Tmem120a Pom121 Mlxipl Rfc2
Gtf2i ENSRNOG00000059259 ENSRNOG00000058750 Phkg1 ENSRNOG00000062277 ENSRNOG00000062191 Ran ENSRNOG00000052704 Tmed2 Snrnp35 Mphosph9 LOC120096094 Ccdc62 Clip1 Hpd Rnf34 Anapc5 Ppp1cc Acad10 Mapkapk5 Trafd1 Ptpn11 Oas1a Oas1b Plbd2
Sdsl Rbm19 Rfc5 Pebp1 Suds3 Rab35 ENSRNOG00000059703 Pxn AC097575.2 Sirt4 Cox6a1 Sppl3 C12h12orf43 Tchp Acacb Usp30 Tfip11 Tpst2 Hscb Golga3 Clasp1 Ptpn4 C13h2orf76 Dbi Acmsd
R3hdm1 Ikbke Rab29 Nucks1 Slc45a3 Mdm4 Ppp1r15b Zbed6 Ren Tmem183a Adipor1 Kdm5b Elf3 Timm17a Camsap2 Ptprc C13h1orf53 ENSRNOG00000011137 Cfhr4 Cfh Cdc73 Trmt1l Swt1 Edem3 Rgl1
Arpc5 Lamc2 Lamc1 ENSRNOG00000053748 ENSRNOG00000062178 Cep350 Tor1aip1 Cop1 Rabgap1l LOC120096374 Mettl13 Fmo4 Fmo2 LOC120096402 Gorab F5 Blzf1 Adcy10 Pogk Aldh9a1 Uhmk1 Dusp12 Nr1i3 Tomm40l Apoa2
Ncstn Copa Pea15 Tagln2 Opn3 Psen2 Fbxo28 Capn2 ENSRNOG00000061273 ENSRNOG00000051583 Lyplal1 Spata17 Gpatch2 Ptpn14 ENSRNOG00000056094 ENSRNOG00000060487 Dtl Ints7 Rpl37l2 ENSRNOG00000058314 Irf6 Lamb3 Ppp2r3b Zfp326 ENSRNOG00000061922
ENSRNOG00000039890 ENSRNOG00000030216 Ptpn13 ENSRNOG00000047391 Arhgap24 ENSRNOG00000062024 Mrps18c Helq LOC100363472 Cops4 Hnrnpd LOC120096760 Cnot6l Art3 Cxcl9 G3bp2 Cxcl2 Alb Cox18 Slc4a4 Mob1b Ythdc1 Cenpc Mir193b Noa1
Polr2b Srd5a3 ENSRNOG00000059587 LOC134478784 ENSRNOG00000061144 Nfxl1 Tmem33 Pds5a Klb Wdr19 Klf3 Rell1 Stim2 Slc34a2 Zcchc4 Pi4k2b Ccdc149 ENSRNOG00000049999 Ncapg Cd38 Fbxl5 ENSRNOG00000055215 Tmem128 Lyar Zbtb49
Ablim2 Grk4 Nop14 Rnf4 Uvssa Ctbp1 Depdc5 LOC100361879 Prr14l Sfi1 Eif4enif1 Drg1 Rnf185 Morc2 Tug1 Mtfp1 Rnf215 Ccdc157 Sf3a1 LOC120096858 Uqcr10 Mrps24 Dbnl Pold2 Gck
Sun3 Fignl1 Sec61g ENSRNOG00000061271 C1d ENSRNOG00000054236 ENSRNOG00000061602 Mdh1 Wdpcp Pus10 Pex13 Fancl Pnpt1 Acyp2 Erlec1 Zfp503 Vdac2 Adk Chchd1 Anxa7 Fam149b1 Nudt13 Ube2e1 Rarb Top2b
Oxsm Atxn7 Dnase1l3 Styx Fermt2 Wdhd1 ENSRNOG00000011377 Mapk1ip1l Naa30 Osgep Apex1 Supt16h Dad1 Abhd4 Mrpl52 Prmt5 Haus4 Pabpn1 Emc9 Ipo4 Cideb Ripk3 Sdr39u1 ENSRNOG00000051196 Ift88
Eef1akmt1 ENSRNOG00000010732 ENSRNOG00000046822 Nup58 Spata13 Sacs ENSRNOG00000054168 Ebpl Kpna3 Ccdc25 Dock5 Fdft1 Neil2 Sorbs3 Ppp3cc Slc39a14 Xpo7 Lrch1 Rubcnl ENSRNOG00000054138 Gtf2f2 Vwa8 Bora ENSRNOG00000024813 ENSRNOG00000041721
Mycbp2 ENSRNOG00000053968 AABR07019088.1 Ndfip2 Fbxl3 Dnajc3 Ppif Slmap Tmem254 Selenok ENSRNOG00000060064 Hacl1 Btd Ncoa4 Timm23 Parg Ccser2 Slc35e1 Calr3 C16h19orf44 ENSRNOG00000039528 Colgalt1 Slc5a5 Mast3 Ifi30
Rab3a Gdf15 Isyna1 ENSRNOG00000019974 Crtc1 Comp Upf1 Homer3 Nr2c2ap Atp13a1 Ints10 ENSRNOG00000049177 LOC120097601 Msmo1 ENSRNOG00000047664 Hmgb2 Fbxo8 Cep44 Spcs3 Cdkn2aip Casp3 Primpol Ufsp2 Cfap96 Pcm1
Mtus1 Vps37a Cnot7 Eri1 Purg Wrn Mak16 Tti2 Rnf122 Brf2 Plpbp Hook3 ENSRNOG00000050771 Tm2d2 Adam9 Polb Slc25a15 Coprs Cdc16 Proz Tubgcp3 ENSRNOG00000051474 Arhgef7 Abhd13 Arglu1
Mir7654 Slc10a2 ENSRNOG00000036404 Habp4 Cdc14b Ctsl Dapk1 Golm1 Hnrnpk Mir7-1 Slc25a48 Cxcl14 ENSRNOG00000054147 Ddx46 Grk6 F12 Tspan17 Nop16 Higd2a Simc1 Thoc3 Sfxn1 Gadd45g ENSRNOG00000014130 LOC120097987
Id4 Rnf144b Nhlrc1 Nup153 Dtnbp1 Tmem14c Tmem170b Tbc1d7 LOC102547830 Sirt5 Bloc1s5 Txndc5 Riok1 Cage1 ENSRNOG00000057161 Psmg4 Tubb2a Wrnip1 Uqcrfs1 E2f3 Gpld1 Tdp2 Acot13 ENSRNOG00000046144 ENSRNOG00000048215
AC130391.1 ENSRNOG00000054978 ENSRNOG00000021198 ENSRNOG00000056989 Hist1h2an ENSRNOG00000047776 ENSRNOG00000053374 ENSRNOG00000059570 ENSRNOG00000052845 ENSRNOG00000055106 ENSRNOG00000055512 ENSRNOG00000053408 ENSRNOG00000051758 ENSRNOG00000055437 ENSRNOG00000059382 H1f5 Zscan26 Zkscan3 Stard3nl Cdk13 Mrpl32 Psma2 ENSRNOG00000059796 Mtpap ENSRNOG00000052633
Wac ENSRNOG00000061309 Mtr Pitrm1 Akr1c1 ENSRNOG00000050040 Akr1c12 Il15ra Rbm17 Itih2 Dhtkd1 Nudt5 Cdc123 Mcm10 Phyh Fam107b Nsun6 Nid1 Usp14 Slc35d4 Riok3 Dsc2 ENSRNOG00000060341 Dsg2 Zfp397
Rprd1a Iws1 Map3k2 Sil1 ENSRNOG00000040416 Spata24 ENSRNOG00000019062 Hbegf Eif4ebp3 Sra1 ENSRNOG00000060829 Tmco6 Ik Ndufa2 Slc25a2 ENSRNOG00000027277 ENSRNOG00000019799 Ndfip1 Fgf1 Yipf5 ENSRNOG00000054049 Ppp2r2b Trim36 ENSRNOG00000061023 Pggt1b
Fem1c Tmed7 Commd10 Snx24 Cep120 Gramd2b Prrc1 Dctn4 Tcof1 ENSRNOG00000017106 ENSRNOG00000035603 LOC120098441 Mppe1 Ptpn2 Stard6 C18h18orf54 Smad4 Elac1 Me2 Mbd1 Smad7 ENSRNOG00000043171 LOC120098380 Rbfa ENSRNOG00000052004
Naa12 Slc66a2 Atp9b Zfp236 Timm21 Rttn Ces2a Dync1li2 Slc38a7 Usb1 ENSRNOG00000013460 Mt2 Nudt21 Ogfod1 Amfr Hmox1 Ces1d Irx5 Rbl2 ENSRNOG00000057049 Itfg1 Phkb Gpt2 Ndufb7 Pkn1
ENSRNOG00000052637 ENSRNOG00000057477 Rfx1 ENSRNOG00000024754 Cc2d1a Brme1 ENSRNOG00000035501 ENSRNOG00000035597 ENSRNOG00000035644 Zswim4 C19h19orf53 Smad1 Zdhhc1 Atp6v0d1 ENSRNOG00000019494 Slc12a4 Ddx28 Dus2 Sntb2 Vps4a Pdf Terf2 ENSRNOG00000060258 Cmtr2 Tat
Aars1 Snord111b Ldhd Cfdp1 Adat1 Terf2ip Kars1 C19h16orf46 Gcsh Cmip Sdr42e1 Mphosph6 Hsbp1 ENSRNOG00000058847 Emc8 Cox4i1 Zc3h18 Piezo1 Galns LOC100909916 Rpl13 Snord68 Zfp276 Vps9d1 Rab4a
Taf5l1 ENSRNOG00000052701 Cast Glrx Rhobtb3 LOC120101324 Arb2a Rnu1-149 Mblac2 Polr3g LOC120101307 Zcchc9 Fam151b ENSRNOG00000041749 Zbed3 Cert1 Polk Hmgcr Utp15 Ankra2 Btf3 Tnpo1 Marveld2 Cdk7 Ppwd1
Cenpk Dimt1 Smim15 Ercc8 Ndufaf2 Plk2 Mier3 Slc38a9 ENSRNOG00000011105 Pelo Nnt Selenop Fbxo4 Card6 Nup155 Lmbrd2 Skp2 Brix1 Rad1 Amacr Adamts12 ENSRNOG00000061419 Drosha C2h5orf22 ENSRNOG00000056029
Zfand1 Fabp12 Mrps28 Zfhx4 ENSRNOG00000013269 Pld1 Rpl22l1 Skil Gpr160 Mynn Dnajc19 Exosc9 Bltp1 Larp1b Pgrmc2 Pcdh18 Naa15 Rab33b Cog6 Nhlrc3 Proser1 ENSRNOG00000062087 Ufm1 Spart Dclk1
Rnf13 P2ry1 ENSRNOG00000052971 AABR07010787.1 Miso1 Slc33a1 Lekr1 Mfsd1 Sptssb Fnip2 Tdo2 ENSRNOG00000061118 Sh3d19 ENSRNOG00000062204 Rps3a Tsacc Tmem79 Sema4a Rusc1 Scamp3 Dpm3 Slc50a1 ENSRNOG00000054024 Flad1 Cks1b
Pygo2 Ube2q1 Il6r Ilf2 ENSRNOG00000012393 Mrpl9 Tuft1 LOC120101375 Pip5k1a Scnm1 Lysmd1 ENSRNOG00000052421 Golph3l Adamtsl4 Prpf3 Ciart Sf3b4 Sv2a ENSRNOG00000048317 ENSRNOG00000060042 ENSRNOG00000059093 ENSRNOG00000060366 ENSRNOG00000051920 Hjv Pex11b
Pias3 Pdzk1 Fmo5 Sec22b Reg4 Hsd3b5 Wars2 Atp1a1 Sike1 Bcas2 Trim33 ENSRNOG00000058551 Magi3 Lrig2 Slc16a1 Capza1 St7l Cttnbp2nl Lamtor5 Slc16a4 Rbm15 Strip1 Gstm7 AC097845.1 LOC120101236
Psma5 Sars1 Elapor1 Clcc1 Gpsm2 S1pr1 Slc30a7 Extl2 Slc35a3 Agl AABR07013057.1 Snx7 Rwdd3 ENSRNOG00000058371 ENSRNOG00000040385 Bcar3 Usp53 Sec24d Hadh Gstcd Slc39a8 Lamtor3 Adh1c Adh6a Metap1
Gbp5 Gbp2 Pkn2 Sh3glb1 Znhit6 Ccn1 Ddah1 Dnai3 Ifi44 Ptgfr Dnajb4 Fubp1 Mir186 ENSRNOG00000061742 Ankrd13c Lrrc40 Srsf11 Trim15 Trim39 RT1-N2 RT1-S3 Atat1 Dhx16 Mdc1 Gtf2h4
Vars2 Ring1 Mir219a1 Rxrb Slc39a7 Tap1 Psmb9 Btnl2 Agpat1 Rnf5 ENSRNOG00000000419 Cfb Abhd16a Csnk2b Vps52 ENSRNOG00000028505 AA926063 Pnpla1 ENSRNOG00000061950 Ppil1 C20h6orf89 Nudt3 Bltp3a Anks1a Fance
ENSRNOG00000052608 Rnf8 Wdr4 Cbs U2af1 Pfkl Ube2g2 Lss ENSRNOG00000001239 Cabin1 Susd2 Snrpd3 Gucd1 Zwint ENSRNOG00000000639 Slc25a16 Lims1 Ccdc138 Mcu Dnajb12 Unc5b Lrrc20 Mcm9 Man1a1 Smpdl3a
Tspyl4 Marcks Smpd2 Ppil6 Il1rn Arrdc1 Dph7 Sapcd2 Paxx Ubac1 Entr1 Pmpca Stkld1 Surf4 Ralgds Coq4 Trub2 Urm1 Crat Ptpa Ntmt1 Pomt1 Ttc16 Niban2 Angptl2
Mapkap1 Fbxw2 C5 Rab14 Morn5 Snord90 Zbtb6 Lhx2 Rpl35 Arpc5l Golga1 Ppp6c Kynu Orc4 Arl5a Stam2 Upp2 Wdsub1 Dpp4 Grb14 Phospho2 Cfap210 Mettl5 Dync1i2 Hat1
Lnpk Mtx2 Nfe2l2 Agps Ift70b Itprid2 Dnajc10 ENSRNOG00000060414 Ctnnd1 Serping1 Fnbp4 Mtch2 Arfgap2 Cstpp1 Creb3l1 ENSRNOG00000059886 Cry2 Cd82 Ext2 Hsd17b12 Iftap Trim44 Cd44 Fbxo3 Hipk3
Tcp11l1 Depdc7 Qser1 Pax6 Elp4 Arl14ep ENSRNOG00000045698 Nop10 Emc7 Dph6 Fam98b Bmf Ccdc9b Ivd Ccdc32 Dnajc17 Zfyve19 Chp1 Exd1 Rpap1 ENSRNOG00000060187 Tp53bp1 Eif3j Spg11 Sord
AC112350.1 Coxfa4l3 Slc30a4 Cops2 Galk2 Ncaph Stard7 Nphp1 Anapc1 Zc3h6 Polr1b Slc20a1 Ptpra Ubox5 Smox Pcna Ankef1 Mkks Slx4ip Esf1 Ndufaf5 Dstn Rrbp1 Sec23b Dtd1
Ralgapa2 Apmap Entpd6 ENSRNOG00000056483 Ttll9 Actl10 Chmp4b Ahcy LOC120102109 Rnu6-524 Pigu Tp53inp2 Ggt7 Acss2 Procr Ergic3 Scand1 Aar2 Src LOC120101987 Dhx35 Chd6 ENSRNOG00000045650 Hnf4a Ttpal
Pkig ENSRNOG00000059169 Stk4 ENSRNOG00000033980 Acot8 Zswim3 Pcif1 Ncoa5 Slc35c2 Ddx27 LOC120101999 Slc9a8 Ube2v1 Ptpn1 Adnp Rab22a ENSRNOG00000047374 Atp5f1e Adrm1 Cables2 Gmeb2 ENSRNOG00000015122 Prpf6 Rnf32 ENSRNOG00000057275
Chpf2 Abcf2 Agap3 Fastk Cdk5 Tomm7 Orc5 ENSRNOG00000043176 ENSRNOG00000008513 Slc25a40 Steap4 Gtpbp10 ENSRNOG00000016242 Bet1 Mios Rpa3 Umad1 Cav2 Met Cped1 Fezf1 Zfp800 ENSRNOG00000007392 Copg2 Mkln1
ENSRNOG00000046109 Tbxas1 Agk Mgam Gstk1 Tpk1 Lrrc61 Repin1 Malsu1 Skap2 Gars1 Herc6 Ppm1k Abcg2 Mad2l1 U1 Serbp1 Eif2ak3 Fabp1 Krcc1 ENSRNOG00000057074 Rnf103 Polr1a C4h2orf68 ENSRNOG00000054587
Suclg1 Dok1 Loxl3 Dguok Tex261 Zfp638 Cct7 Pradc1 Alms1 C4h2orf42 Pcbp1 ENSRNOG00000059100 Aak1 Gkn3 Aplf Gp9 Copg1 H1f10 Rab7a Gata2 ENSRNOG00000054709 Chchd6 Txnrd3 Klf15 Tmem43
Chchd4 Xpc Lsm3 Ccdc174 Mrps25 Kbtbd8 Eogt Pdzrn3 Trnt1 LOC120102573 Ogg1 Rpusd3 Irak2 Sec13 ENSRNOG00000052003 Mkrn2 Rpl32 Snora7b Marchf8 Hnrnpf Zfp248 Fbxl14-ps1 ENSRNOG00000054613 Erc1 Rad52
Kdm5a ENSRNOG00000036453 Pex26 ENSRNOG00000037188 Apobec1 C3ar1 Emg1 Phb2 Usp5 Cdca3 AC115420.1 LOC147995063 Ndufa9 Ferry3 Rad51ap1 Tigar ENSRNOG00000045951 Pzp2 Magohb Dusp16 ENSRNOG00000007115 Gprc5a ENSRNOG00000045840 Dera Plekha5
Slco1b2 Slco1a4 Cmas C2cd5 Etnk1 Dnai7 Med21 Mrps35 Ipo8 Etfbkmt ENSRNOG00000036912 Tmem70 Terf1 Vcpip1 Xkr4 Tgs1 Tmem68 Lyn Rps20 Snord54 Sdcbp Nsmaf Ca8 Rab2a Triqk
Tmem64 Decr1 Nbn Ttpa Ccnc Usp45 Pnisr Coq3 Mms22l Mdn1 Lyrm2 LOC120103296 Ndufb6 Aptx Ubap2 Dcaf12 ENSRNOG00000059653 Galt Ccl27 Vcp Pigo Atosb Clta Grhpr Fbxo10
Tomm5 Exosc3 ENSRNOG00000049164 ENSRNOG00000050061 Shb Tstd2 Ncbp1 Anp32b Nr4a3 Plppr1 Smc2 Slc44a1 Rad23b Ptpn3 ENSRNOG00000051069 Slc31a1 ENSRNOG00000015195 ENSRNOG00000051299 Kif12 ENSRNOG00000008163 Megf9 Lurap1l Nfib Snapc3 Sh3gl2
Haus6 Mir3554 ENSRNOG00000006335 ENSRNOG00000051484 ENSRNOG00000041523 Tm2d1 ENSRNOG00000057875 Leprot ENSRNOG00000062308 Lepr ENSRNOG00000024283 C8a Usp24 Pars2 Ndc1 Magoh Czib ENSRNOG00000052483 ENSRNOG00000035079 ENSRNOG00000030154 Atpaf1 Mknk1 Rad54l Prdx1 Toe1
Mutyh Urod Snord46 ENSRNOG00000061093 Hyi ENSRNOG00000045872 Slc2a1 Zfp691 Ybx1 Ctps1 Mnmip1 Ncdn Kiaa0319l Sfpq Zmym1 S100pbp Yars1 Marcksl1 Txlna Khdrbs1 LOC120103239 Dnajc8 Rpa2 Fgr Wasf2
Gpr3 Map3k6 Wdtc1 Nudc Gpatch3 Gpn2 Ubxn11 Zfp593 ENSRNOG00000057698 Paqr7 Mir6333 Pithd1 Asap3 Cdc42 Pink1 ENSRNOG00000049609 Akr7a3 Klhdc7a ENSRNOG00000044599 Necap2 Ddi2 Dnajc16 Prdm2 ENSRNOG00000054302 Plod1
ENSRNOG00000058247 Srm Masp2 ENSRNOG00000045061 Dffa Ube4b H6pd Gpr157 Tnfrsf9 Dnajc11 Kcnab2 Nphp4 Cep104 Dffb Lrrc47 Wrap73 Ski Gnb1 Ankrd65 Ints11 Cptp C5h1orf159 Gpatch11 Heatr5b Eif2ak2
Prkd3 Cyp1b1 Atl2 LOC120093309 Galm ENSRNOG00000030319 ENSRNOG00000033125 Mta3 Zfp36l2 Tmem247 ENSRNOG00000053723 Ppp1r21 Ypel5 Lclat1 ENSRNOG00000052357 Babam2 Rbks Mrpl33 Gpn1 Zfp512 Nrbp1 Eif2b4 Snx17 Gtf3c2 ENSRNOG00000056254
ENSRNOG00000006326 Slc5a6 Tmem214 Sf3b6 Hs1bp3 Nbas Nol10 Snora80b Asap2 Cpsf3 Itgb1bp1 Adam17 Taf1b Rsad2 Cmpk2 Trappc12 Acp1 Sh3yl1 Dus4l Hbp1 Nampt Sypl1 Ahr Tspan13 ENSRNOG00000004282
Egln3 LOC120093497 Eapp ENSRNOG00000054722 2700097O09Rikl Srp54a Foxa1 Gemin2 Fancm Klhdc1 Sav1 Tmx1 Timm9 Daam1 Dhrs7l1 Dhrs7 Hif1a ENSRNOG00000051449 Sgpp1 ENSRNOG00000061968 ENSRNOG00000007336 Pigh Zfp36l1 Erh Slc39a9
Srsf5 Synj2bp Zfyve1 Acot5 Mideas Fam161b Coq6 Bbof1 Aldh6a1 Lin52 Mlh3 Flvcr2 Cipc Pomt2 Gstz1 Ahsa1 Vipas39 ENSRNOG00000057319 Sptlc2 Adck1 Zc3h14 ENSRNOG00000060126 ENSRNOG00000037891 Foxn3 LOC120093307
Dglucy Atxn3 Lyset Moap1 Otub2 ENSRNOG00000061032 Ifi27 Ppp4r4 Serpina11 Serpina4 Scarna13 Gskip Mok ENSRNOG00000058990 Zfp839 ENSRNOG00000056013 Mark3 Zfyve21 ENSRNOG00000035489 Tex22 Crip1 ENSRNOG00000005153 Ncapg2 Hsd17b6 Spryd4
Apon Cnpy2 Ankrd52 Smarcc2 ENSRNOG00000054140 Zc3h10 Suox Rab5b Pym1 Tmem198b Dnajc14 ENSRNOG00000048878 ENSRNOG00000059661 Hmg20b Tjp3 Dapk3 Pias4 Timm13 Mknk2 Csnk1g2 Uqcr11 Adamtsl5 Rps15 Dazap1 Gamt
ENSRNOG00000015999 Polr2e R3hdm4 Ptbp1 Abca7 Tmem259 ENSRNOG00000061260 Rnf126 Cdc34 Syde1 Cyp4f5 ENSRNOG00000062306 Cyp4f40 Cyp4f4 Zfp472 Adamts10 Marchf2 ENSRNOG00000006939 Rps28 Prdm4 ENSRNOG00000006987 Uqcc6 Hsp90b1 ENSRNOG00000049093 Utp20
LOC120093931 Actr6 Tmpo Nedd1 Ccdc38 Tmcc3 ENSRNOG00000060920 Acss3 Ppp1r12a Cct2 Lyc2 Cpsf6 Saxo6 Lemd3 Rassf3 Xpot Slc16a7 ENSRNOG00000061135 ENSRNOG00000059728 Eef1akmt3 Mettl1 Tspan31 Dtx3 Kif5a Dctn2
Mars1 R3hdm2 Lrp1 Rdh7 Cpq Mtdh Nipal2 Cox6c Polr2k Pabpc1 Klf10 Fzd6 Oxr1 Med30 Zhx2 Derl1 C7h8orf76 Zhx1 Fam91a1 ENSRNOG00000009364 ENSRNOG00000056539 Sqle Nsmce2 Washc5 Efr3a
ENSRNOG00000060442 ENSRNOG00000061402 ENSRNOG00000046527 Zfat Chrac1 Ptk2 Psca ENSRNOG00000054724 ENSRNOG00000043439 Sack1h Puf60 Tonsl Tmem276 Kifc2 Apol9a LOC120094023 ENSRNOG00000056922 Card10 Nol12 Gcat Micall1 Pla2g6 Gtpbp1 Tab1 Mief1
Pmm1 Desi1 Xrcc6 Srebf2 Cenpm ENSRNOG00000008461 Ttll1 Ttc38 Gramd4 Brd1 Pim3 Tubgcp6 Miox Ncaph2 Lmf2 Cimap1b Cpt1b Cpne8 Gxylt1 Scaf11 Slc38a2 Pced1b Vdr Lmbr1l Dnajc22
Tmbim6 Dazap2 Atg101 Krt76 ENSRNOG00000060783 ENSRNOG00000010103 Sp1 Atp5mc2 Cbx5 Hnrnpa1 Itga5 Dcun1d5 Cep57 Fam76b ENSRNOG00000051707 ENSRNOG00000050012 Snora1b LOC120094454 Cep295 ENSRNOG00000020368 Eif3g Raver1 Tyk2 Cdc37 Kri1
Carm1 ENSRNOG00000009255 Yipf2 Ldlr Angptl8 Tmem205 Ccdc159 Rgl3 Zfp653 Ecsit Matcap2 Herpud2 Septin7 Snx19 ENSRNOG00000054853 Tmem218 Hspa8 LOC120094489 Tbcel ENSRNOG00000052484 Rnf26 Hmbs Vps11 ENSRNOG00000052170 Trappc4
Rps25 Tmem25 ENSRNOG00000014700 Atp5mg ENSRNOG00000026753 Rnf214 Pcsk7 Sik3 Apoa4 Usp28 Zw10 Dlat ENSRNOG00000010402 Cryab Sik2 Poglut3 Acat1 Cul5 ENSRNOG00000009008 ENSRNOG00000059834 Idh3a Psma4 Fbxo22 Nrg4 Rcn2
Ptpn9 Neil1 Cyp1a2 Edc3 Ccdc33 Bbs4 Hexa ENSRNOG00000052283 LOC100360522 Lctl Dis3l Ints14 Dpp8 Pdcd7 ENSRNOG00000061552 AABR07070518.1 Rora Gtf2a2 Zfp280d Onecut1 Arpp19 Tmod3 Fbxo9 Cilk1 Gsta2
Mto1 Cep162 Zfp949 Bcl2a1 Tbc1d2b Plscr1 Dipk2a Xrn1 Mras Dbr1 Pccb Ppp2r3a Slco2a1 Acad11 Uba5 ENSRNOG00000046630 Acy1 Tex264 LOC120094488 Dock3 ENSRNOG00000049556 Cish Rassf1 Hyal1 Ifrd2
Rbm6 Uba7 Nicn1 Amt Tcta C8h3orf62 Ndufaf3 ENSRNOG00000035456 Slc25a20 Ip6k2 Shisa5 Cdc25a Elp6 Setd2 Lrrfip2 Mlh1 Epm2aip1 Pdcd6ip Tgfbr2 Itga9 Vill Myd88 Acaa1a Gorasp1 Ttc21a
Snrpel1 Trak1 Higd1a Ano10 ENSRNOG00000055245 Tcaim Tmem42 Exosc7 Fyco1 Tbc1d5 Alkbh7 Catsperd Ptprs ENSRNOG00000050646 Mir7b Mydgf Trem3 Frs3 Dnph1 Lrrc73 Gtpbp2 Slc35b2 Cdc5l ENSRNOG00000052332 Mcm3
Vma22 Imp4 Zfp451 Ptpn18 Fam168b Hs6st1 Uggt1 Ankrd23 Txndc9 Rpl31 Osgepl1 Gls Ccdc150 ENSRNOG00000051735 C9h2orf69 Kctd18 Hycc2 Ndufb3 Casp8 Snord11 Fam117b Wdr12 ENSRNOG00000051812 Cyp20a1 LOC120094933
Ndufs1 Eef1b2 Mettl21a Rpe Bard1 Atic Fn1 AABR07068042.1 ENSRNOG00000054184 ENSRNOG00000061106 ENSRNOG00000061528 ENSRNOG00000057887 Xrcc5 Arpc2 Ctdsp1 Rnf25 Stk36 Retreg2 Tuba4a Stk11ip Wdfy1 Irs1 ENSRNOG00000056997 Slc16a14 ENSRNOG00000060101
Nucleolin Eif4e2 Gigyf2 Atg16l1 ENSRNOG00000060225 Lrrfip1 Rnpepl1 Sned1 Mterf4 Nudt12 Pam Ppip5k2 Macir Rab12 Lrrc30 Smchd1 Ndc80 ENSRNOG00000030644 AY172581.14 Timp1 Rp2 Kdm6a Atp6ap2 Ftsj1 Otud5
Praf2 Gpkow Magix Ccdc22 Fam120c Vcf2 Phf8 Ribc1 Smc1a Piga Ap1s2 Syap1 Rbbp7 Prdx4 Prkx Dmd Gk Pola1 Zfx Maged1 ENSRNOG00000022607 Amer1 Efnb1 Pja1 ENSRNOG00000061946
Snx12 ENSRNOG00000051130 Cxcr3 Phka1 Rtl8a Atrx ENSRNOG00000055485 Pgk1 Cenpi Armcx3 Zmat1 Prps1 Tsc22d3 Col4a5 Pls3 Il13ra1 Akap17b ENSRNOG00000052259 Thoc2 Dkc1 Ubl4a Lage3 Tafazzin Rpl10 ENSRNOG00000059675
Irak1 Hcfc1 Haus7 Htatsf1 ENSRNOG00000062152 Eif2s3y Uty Lrp11 Nup43 Katna1 Ginm1 ENSRNOG00000055508 Shprh Utrn Sf3b5 Aig1 Vta1 ENSRNOG00000051831 ENSRNOG00000055660 Abracl Reps1 ENSRNOG00000052189 Map7 Pde7b Myb
Ptprk ENSRNOG00000047821 Enpp1 Ccn2 Stx7 ENSRNOG00000052726 Rps12 Snord101 ENSRNOG00000060376 Tbpl1 Sgk1 Hddc2 Hey2 Ncoa7 Cenpw Cep72 Slc12a7 ENSRNOG00000053180 Snora24 Zfp455l1 Zfp748 Mthfd1l Esr1 Syne1 Tmem242
Zdhhc14 Dynlt1 ENSRNOG00000058152 Slc22a1 Map3k4 ENSRNOG00000060475 Cep43 Rps6ka2 ENSRNOG00000051938 Dact2 Phf10 Dll1 Chd1 Riok2 LOC148007193 Cnot3 Ndufa3 Ube2m Zbtb45 Rnf225 Rps5 Zfp329 Zfp444 U2af2 Zfp865
Fiz1 Ssc5d ENSRNOG00000042414 ENSRNOG00000017306 Brsk1 ENSRNOG00000038607 Sult2a6 Dhx34 ENSRNOG00000060587 Arhgap35 Ap2s1 Dact3 Ccdc61 Mypop Sympk Six5 Fbxo46 Klc3 Bloc1s3 Gemin7 Bcl3 Zfp180 ENSRNOG00000056832 Zfp61 Smg9
Dedd2 Ceacam1 Bckdha Exosc5 B9d2 Hnrnpul1 ENSRNOG00000020775 Egln2 Itpkc ENSRNOG00000061318 Fbl Dyrk1b Rps16 LOC120100461 Hnrnpl Sipa1l3 Map4k1 Zfp382 Tmem147 Fxyd5 Lgi4 Hpn ENSRNOG00000061315 Pdcd2l Gpi
Cebpa Gpatch1 Ankrd27 Siglecl1 Etfb Myh14 Nup62 Pnkp Ptov1 Flt3lg ENSRNOG00000056212 Tead2 Slc6a21 ENSRNOG00000036301 Plekha4 Sult2b1 Grwd1 Syngr4 Tmem143 Mrgprx3 Mrgprb2 Fancf Gas2 ENSRNOG00000053287 Ube3a
LOC120100290 Mkrn3 Mtmr10 ENSRNOG00000061645 Ttc23 ENSRNOG00000051039 Klhl25 Det1 Aen Mfge8 Abhd2 Ticrr Pex11a Mesp2 Anpep Zfp710 Cib1 Ttll13 Ngrn Hddc3 Man2a2 Furin Zscan2 Wdr73 Ramac
Btbd1 Mex3b Mesd ENSRNOG00000057423 Ctsc Tmem135 Tmem126a Kctd14 Clns1a Acer3 Thap12 Rps3 Snord15a Neu3 Spcs2 Xrra1 Ppme1 C2cd3 Dnajb13 Relt Stard10 Stim1 Trim68 Trim34 Trim30c
Or52h9 Fhip1b Smpd1 Rrp8 Ilk Mrpl17 Ppfibp2 Nrip3 ENSRNOG00000026902 Eif4g2 ENSRNOG00000056322 Pde3b ENSRNOG00000061369 Snord14a Plekha7 Smg1 Tmc7 Gprc5b Acsm3 Pdzd9 Polr3e Cdr2 Mfsd13b Igsf6 Usp31
Dctn5 Palb2 Rbbp6 Tnrc6a Il4r Tufm Apobr Sult1a1 Ypel3 Tbx6 Ino80e Hirip3 Sez6l2 Asphd1 Cdipt Cdiptos Mvp ENSRNOG00000020217 Qprt Znf768 Bcl7c Mir762 Pycard Itgax ENSRNOG00000019884
Armc5 Rusf1 Rgs10 Fgfr2 Dock1 Mki67 Glrx3 Ppp2r2d Pwwp2b LOC103691261 Sigirr Ptdss2 Irf7 Sct Tnni2 Slc22a18 Lto1 Tesmin ENSRNOG00000055435 Lrp5 Gstp1 Ppp1ca Tbc1d10c Actn3 Zdhhc24
Tmem151a Pacs1 Banf1 Eif1ad Ap5b1 Ehbp1l1 ENSRNOG00000062155 ENSRNOG00000062127 ENSRNOG00000062158 Frmd8 Dpf2 Capn1 Tm7sf2 Sac3d1 Snx15 Map4k2 ENSRNOG00000055731 Rps6ka4 Stip1 Mark2 Atl3 Slc22a30 Slc22a8 Snord27 LOC120100227
Snord28b Tmem223 Taf6l Zbtb3 Gng3 Ints5 Ganab ENSRNOG00000019804 Ahnak AABR07006255.1 Fads3 Myrf Cpsf7 Tmem216 Tkfc Ddb1 Tmem132a Glyatl1 Gna14 Anxa1 Aldh1a1 Ptar1 Dock8 LOC120100363 AABR07006685.1
Ak3 Cd274 Ric1 Ermp1 ENSRNOG00000050289 Asah2 Minpp1 Rnls Pcgf5 Ppp1r3c ENSRNOG00000014105 Cpeb3 Ide Kif11 Myof Noc3l Cyp2c24 Blnk AC096301.1 Rrp12 Pgam1 Zdhhc16 Exosc1 Avpi1 Marveld1
R3hcc1l Got1 Entpd7 Cpn1 Bloc1s2 Scd2 Scd Sec31b Slf2 Armh3 Pprc1 Slc68a1 Actr1a Wbp1l Cnnm2 Stn1 Gpam Acsl5 Zdhhc6 Vti1a Habp2 Nhlrc2 Adrb1 Vwa2 Fhip2a
Trub1 Atrnl1 ENSRNOG00000048641 Shtn1 Rab11fip2 Nanos1 LOC120093054 ENSRNOG00000060507 Parn Pdxdc1 Mpv17l Tvp23a ENSRNOG00000057329 Mettl22 Nagpa ENSRNOG00000050512 Vasn Pam16 Zfp174 ENSRNOG00000003721 Flywch1 Prss21 ENSRNOG00000058236 Amdhd2 Abca3
Pkd1 Fahd1 Hagh Igfals Nme3 Mapk8ip3 Jpt2 Telo2 Clcn7 Tsr3 Gnptg Lmf1 Gng13 Rhot2 Pigq Mpg Ubtd2 Stk10 Fbxw11 Smim23 LOC120095444 Atp10b LOC120095455 ENSRNOG00000057519 Ublcp1
Lsm11 Irgm Ifi47 Gfpt2 Sqstm1 Maml1 Zfp879 ENSRNOG00000047344 Jade2 Xtbd1 ENSRNOG00000061210 Rad50 Slc22a5 Slc22a4 Pdlim4 Lyrm7 Gm2a Atox1 Cnot8 Gemin5 Zfp39 Rnf187 Hist3h2ba Trim11 Jmjd4
Snap47 Zfp496 Mprip Atpaf2 Gid4 Llgl1 Mief2 ENSRNOG00000058116 Sack1g Akap10 Adora2b ENSRNOG00000042271 LOC120095116 Pmp22 Arhgap44 Pik3r5 ENSRNOG00000055799 Aloxe3 Naa38 ENSRNOG00000045742 Tnfsf13 Tnfsf12 Ppp1r2l1 Neurl4 Cldn7
